Organism: Mus musculus
Source: Mouse Genome Informatics, Mammalian Phenotype annotations of single-gene genotypes

Genes whose perturbation gives this phenotype (1):
- Sost (sclerostin): Sost<tm1Lhe>/Sost<tm1Lhe> PMID:19419300

Phenotype: decreased osteoblast apoptosis
reduction in the number of osteoblasts undergoing programmed cell death
Identifier: MP:0030442
Synonyms: reduced osteoblast apoptosis
Parent terms: is a decreased apoptosis; is a abnormal osteoblast apoptosis
Child terms with annotated genes: decreased osteocyte apoptosis (1)
